# HOXC10

Organism: Homo sapiens
Source: Harmonizome dataset Pathway Commons Protein-Protein Interactions
Set type: interacting protein
Association: protein-protein associations from low-throughput or high-throughput protein-protein interaction data
Measurement: association by data aggregation

homeobox C10. This gene belongs to the homeobox family of genes. The homeobox genes encode a highly conserved family of transcription factors that play an important role in morphogenesis in all multicellular organisms. Mammals possess four similar homeobox gene clusters, HOXA, HOXB, HOXC and HOXD, which are located on different chromosomes and consist of 9 to 11 genes arranged in tandem. This gene is one of several homeobox HOXC genes located in a cluster on chromosome 12. The protein level is controlled during cell differentiation and proliferation, which may indicate this protein has a role in origin activation. [provided by RefSeq, Jul 2008] (NCBI Entrez Gene Database, 3226)

Genes (24):
ALCAM, ATP1A1, ATP1B1, CALM1, CAV1, CAV2, CDC27, CLTA, CLTCL1, CWC27, EGFR, GAPDH, GRB2, ICAM1, LYN, NUP205, S100A9, SEC13, SFN, SLC3A2, SUMO2, TUBA4A, UBC, YWHAG

Link: http://www.ncbi.nlm.nih.gov/gene/3226
